# PIP3(18:1(11Z)/20:3(8Z,11Z,14Z))

Organism: Homo sapiens
Source: Harmonizome dataset HMDB Metabolites of Enzymes
Set type: metabolite
Association: protein-metabolite associations by manual literature curation
Measurement: association by literature curation

Genes (81):
ACAP1, ASAP1, ATP10A, ATP10B, ATP10D, ATP11A, ATP11B, ATP11C, ATP8A1, ATP8A2, ATP8B1, ATP8B2, ATP8B3, ATP8B4, ATP9A, CAVIN2, CNGA4, INPP5D, INPPL1, PIGA, PIGB, PIGC, PIGF, PIGG, PIGH,
PIGL, PIGM, PIGN, PIGO, PIGQ, PIGS, PIGT, PIGU, PIGV, PIGW, PIGX, PIGY, PIGZ, PIK3C3, PIK3CA, PIK3CB, PIK3CD, PIK3CG, PIP4P1, PIP4P2, PISD, PITPNA, PITPNB, PITPNC1, PITPNM1,
PITPNM2, PITPNM3, PLA1A, PLCB1, PLCB2, PLCB3, PLCB4, PLCD1, PLCD3, PLCD4, PLCE1, PLCG1, PLCG2, PLCH1, PLCH2, PLCXD1, PLCXD2, PLCXD3, PLCZ1, PLEKHA8, PLSCR1, PLSCR2, PLSCR3, PLSCR4, PLSCR5,
PLTP, PREX1, PTDSS1, PTDSS2, PTEN, TPTE2

Link: http://www.hmdb.ca/metabolites/HMDB10157
